Organism: Homo sapiens
Source: DISEASES (Jensen lab), knowledge channel; confidence from 1 to 5

Genes annotated directly (1):
- RECQL4 (RecQ like helicase 4): confidence 5, MedlinePlus

Term: Baller-Gerold syndrome
A synostosis characterized by coronal craniosynostosis, short stature, and aplasia or hypoplasia of the radial bone.
Identifier: DOID:0050654
Synonyms: BGS; craniosynostosis-radial aplasia syndrome; craniosynostosis with radial defects
Parent terms: is a syndrome; is a craniosynostosis
